regulation of phosphatidylinositol dephosphorylation
Sus scrofa, Gene Ontology annotations

Any process that modulates the frequency, rate or extent of the chemical reaction involving the removal of one or more phosphate groups from a phosphatidylinositol.

Identifier: GO:0060304
Synonyms: regulation of phosphoinositide dephosphorylation
Parent terms: is a regulation of dephosphorylation; is a regulation of macromolecule metabolic process; is a regulation of phospholipid metabolic process
Regulates: regulates phosphatidylinositol dephosphorylation
Aspect: biological process
Evidence codes: IEA electronic annotation

Genes annotated directly (3):
- MTMR9 (myotubularin related protein 9): involved in, IEA
- MTMR2 (myotubularin related protein 2): involved in, IEA
- MTMR3 (myotubularin related protein 3): involved in, IEA
